# MP:0000559 abnormal femur morphology

Organism: Mus musculus
Source: Enrichr library MGI Mammalian Phenotype 2017
Set type: genes associated with a phenotype

Genes (61):
Cpap Hoxc10 Gsc Src Ostm1 Csf1 Smpd3 Pcolce Pitx1 Timp1 Ap4e1 Kl Bmp5 Frzb Tent5a Tnfrsf11b Col9a2 Runx2 GULOP Nlrp3 P3h1 Acvr1 Pcsk5 Agpat2 Irs1
Foxc1 Slc38a2 Vdr Cyp27b1 Col12a1 Fshr Sp8 Ppib Mstn Prkd3 Galc Ocln Ank Col1a2 Gdf5 Bgn Duoxa2 Col1a1 Nos3 Fgf23 Col9a1 Thbs3 Il6st Fam20c Col10a1
Ror2 Tpo Spon1 Galnt3 Fgfr3 Zmpste24 Lrp5 Tgfb2 Tgfbr3 Lrrk1 Hspg2
